Gene set: CPNE4
Species: Homo sapiens
Database: Enrichr library BioPlex 2017
Set type: proteins that physically interact with the named protein or belong to its complex
Resource: http://bioplex.hms.harvard.edu/

Genes (22):
DHX30, RPS27A, ANKRD49, BAHCC1, STAU1, RSL24D1, NOP2, RPL3, PHOSPHO2, NSD2, RPL26L1, RPL18A, RABEP2, CPNE6, RGPD5, SUPT5H, GTF3C2, UTRN, PUM3, EBF3, H1-1, FTSJ3
